# IkBA variant leads to EDA-ID

Organism: Homo sapiens
Source: Harmonizome dataset Reactome Pathways 2024
Set type: pathway
Association: protein-pathway associations from curated pathways
Measurement: association by literature curation

Genes (7):
CHUK, IKBKB, IKBKG, NFKB1, NFKB2, NFKBIA, RELA

Link: https://reactome.org/PathwayBrowser/#/R-HSA-5603029
